negative regulation of smooth muscle cell differentiation (GO:0051151)
Rattus norvegicus, miEAA, GO Annotations indirect mature

microRNAs (3):
- rno-miR-23b-5p
- rno-miR-290
- rno-miR-132-3p
